Set: circadian behavior
Species: Homo sapiens
Database: Harmonizome dataset GO Biological Process Annotations 2015
Description: The specific behavior of an organism that recurs with a regularity of approximately 24 hours. (Gene Ontology, GO_0048512)
Link: http://amigo.geneontology.org/amigo/term/GO:0048512
Set type: biological process

Genes (14):
AHCY, BTBD9, CIART, HCRTR2, ID2, MTA1, NAGLU, NPAS2, PTEN, SIX3, STAR, TH, TP53, USP2
